Gene list: Igbo Ora virus nonstructural protein 4
Species: Homo sapiens
Database: Enrichr library Virus-Host PPI P-HIPSTer 2020
Set type: human proteins that interact, or are predicted to interact, with a virus or viral protein
Resource: http://phipster.org/

Genes (34):
YWHAH, YWHAB, CSNK2A1, SFN, BRCA1, RBL2, SQSTM1, YWHAE, BAG3, SUMO2, VARS1, NPM1, GRB2, TRIB3, GSK3B, TP53, SRC, EGFR, TRIM28, MAP3K2, RB1, CUL1, YWHAQ, CDK2, STAT1,
YWHAZ, APP, RBL1, EP300, STAT3, ATM, CD8A, YWHAG, ELAVL1
